Organism: Gallus gallus
Source: Gene Ontology annotations
Aspect: biological process
Evidence codes: IEA electronic annotation; ISS sequence or structural similarity

Genes annotated directly (1):
- HAS2 (hyaluronan synthase 2): involved in, IEA; ISS

GO term: endocardial cushion to mesenchymal transition
A transition where an endocardial cushion cell loses apical/basolateral polarity, severs intercellular adhesive junctions, degrades basement membrane components and becomes a migratory mesenchymal cell.
Identifier: GO:0090500
Parent terms: is a cardiac epithelial to mesenchymal transition
